microRNA set: positive regulation of gene expression
Species: Mus musculus
Database: miEAA, miRPathDB GO Biological process mature

microRNAs (11):
- mmu-miR-1932
- mmu-miR-450a-5p
- mmu-miR-186-5p
- mmu-miR-135a-5p
- mmu-miR-511-5p
- mmu-miR-135b-5p
- mmu-miR-1a-3p
- mmu-miR-3080-3p
- mmu-miR-27a-5p
- mmu-miR-206-3p
- mmu-miR-532-5p
